# protein-containing complex binding

Organism: Caenorhabditis elegans
Source: Gene Ontology annotations
Aspect: molecular function
Evidence codes: IBA biological aspect of ancestor; IDA direct assay; IEA electronic annotation; IPI physical interaction; ISS sequence or structural similarity

Binding to a macromolecular complex.

Genes annotated directly (33):
- cdc-48.1 (Transitional endoplasmic reticulum ATPase homolog 1): enables, IDA PMID:20977550
- ced-12 (Cell death abnormality protein 12): enables, IPI with ced-5 PMID:11703940; IPI with ced-2 PMID:11703940
- ced-2 (Cell death abnormality protein 2;SH3 domain-containing protein): enables, IPI with ced-5 PMID:11703940; IPI with ced-12 PMID:11703940
- dve-1 (Homeobox protein dve-1): enables, IDA (has input NuRD complex) PMID:32789178
- him-10 (Kinetochore protein Nuf2 homolog): enables, IPI with knl-1 PMID:14522947; IBA
- his-11 (Histone H2B 1): enables, ISS (has input NuA4 histone acetyltransferase complex)
- his-15 (Histone H2B 1): enables, ISS (has input NuA4 histone acetyltransferase complex)
- his-20 (Histone H2B 2): enables, ISS (has input NuA4 histone acetyltransferase complex)
- his-22 (Histone H2B 2): enables, ISS (has input NuA4 histone acetyltransferase complex)
- his-29 (Histone H2B 1): enables, ISS (has input NuA4 histone acetyltransferase complex)
- his-34 (Histone H2B 1): enables, ISS (has input NuA4 histone acetyltransferase complex)
- his-4 (Histone H2B 2): enables, ISS (has input NuA4 histone acetyltransferase complex)
- his-41 (putative histone H2B 3): enables, ISS (has input NuA4 histone acetyltransferase complex)
- his-44 (Histone H2B 1): enables, ISS (has input NuA4 histone acetyltransferase complex)
- his-48 (putative histone H2B 4): enables, ISS (has input NuA4 histone acetyltransferase complex)
- his-52 (Histone H2B 2): enables, ISS (has input NuA4 histone acetyltransferase complex)
- his-54 (Histone H2B 2): enables, ISS (has input NuA4 histone acetyltransferase complex)
- his-58 (putative histone H2B 4): enables, ISS (has input NuA4 histone acetyltransferase complex)
- his-62 (putative histone H2B 4): enables, ISS (has input NuA4 histone acetyltransferase complex)
- his-66 (putative histone H2B 4): enables, ISS (has input NuA4 histone acetyltransferase complex)
- his-8 (Histone H2B 2): enables, ISS (has input NuA4 histone acetyltransferase complex)
- knl-1 (Outer kinetochore KNL1 complex subunit knl-1): enables, IPI with ndc-80 PMID:14522947; IPI with him-10 PMID:14522947
- let-363 (Target of rapamycin homolog): enables, IEA
- lev-11 (Levamisole resistant protein 11;Tropomyosin;Tropomyosin isoforms a/b/d/f;Tropomyosin isoforms c/e): enables, IEA
- lgl-1 (Lethal giant larvae homologue 2 domain-containing protein): enables, IPI with par-6, pkc-3 PMID:20579886
- ndc-80 (Kinetochore protein ndc-80): enables, IPI with knl-1 PMID:14522947
- nduf-9 (NADH dehydrogenase): enables, IBA
- npl-4.1 (Nuclear protein localization protein 4 homolog 1): enables, IDA PMID:20977550
- syg-1 (Ig-like domain-containing protein;Synaptogenesis protein syg-1): enables, IPI with UniProtKB:P55162, UniProtKB:Q8MLQ0, UniProtKB:Q9VF87, UniProtKB:Q9VKM2 PMID:24439377; IPI with UniProtKB:Q7L576, UniProtKB:Q8WUW1, UniProtKB:Q92558, UniProtKB:Q9NYB9 PMID:24439377
- tpxl-1 (TPX2 domain-containing protein): enables, IPI with rsa-1, rsa-2 PMID:17218259
- ubxn-3 (UBX domain-containing protein 3): enables, IDA PMID:20977550
- ufd-1 (Ubiquitin fusion degradation protein 1 homolog): enables, IDA PMID:20977550
- Y57G11C.1147 (Protein BRICK1): enables, IEA

Further genes annotated to more specific terms (200):
abce-1, add-1, add-2, aipl-1, ani-1, arp-6, arx-1, arx-2, arx-4, arx-5, arx-6, atn-1, bicd-1, bop-1, C07D10.1, C18C4.7, cap-1, cap-2, cey-3, cey-4, clik-1, clik-2, cor-1, cpb-1, cpb-2,
cpb-3, cpn-1, cpn-2, cpn-3, cpn-4, ctn-1, cup-2, D2096.11, daf-1, dap-1, dbn-1, ddr-2, deb-1, der-2, dnc-6, dnj-11, dyf-1, dyf-13, eef-2, ehbp-1, eif-1, eif-2alpha, eif-3.K, eif-6, emb-5,
eral-1, F10G8.8, F30F8.9, F38A1.8, F39G3.3, F42H10.3, F53E2.2, F54B8.4, F54F2.7, F59E12.6, fhod-1, fli-1, fln-1, fln-2, fozi-1, frg-1, frl-1, fzr-1, fzy-1, gakh-1, goa-1, gpa-1, gpa-10, gpa-11, gpa-12,
gpa-13, gpa-14, gpa-15, gpa-16, gpa-17, gpa-18, gpa-2, gpa-3, gpa-4, gpa-5, gpa-6, gpa-7, gpa-8, gpa-9, gsa-1, gsnl-1, hcp-2, hil-1, hil-2, hil-3, hil-4, hil-5, hil-6, hipr-1, hira-1,
his-24, hmg-3, hmg-4, hmp-1, hum-7, hum-8, ifas-1, ifas-2, ifas-3, iff-1, iff-2, inx-3, ipla-2, ipla-3, isw-1, K10C3.5, let-526, let-630, letm-1, lin-5, lis-1, lpd-7, M116.5, mac-1, mals-1,
mes-6, mrrf-1, mua-3, myo-1, myo-2, myo-3, myo-5, myo-6, nab-1, nfm-1, nlr-1, nmy-1, nmy-2, nmy-3, odr-3, ola-1, pat-3, pat-4, pes-7, picd-1, plst-1, pod-1, pqbp-1.1, psme-4, psr-1,
rack-1, rad-23, rplp-1, samp-1, sec-61.A, sel-5, sma-1, sma-6, snr-2, spc-1, spc-2, spe-15, spt-16, srpa-68, srpa-72, T02C1.2, T25G3.3, T28B8.3, T28B8.4, tag-138, tag-273, tln-1, tmem-258, ttn-1, twf-2,
unc-112, unc-115, unc-53, unc-54, unc-70, unc-78, unc-87, unc-9, unc-94, usp-14, viln-1, W02H5.2, wdr-12, wve-1, Y47D3A.21, Y50D7A.10, Y54E10A.11, Y55F3AM.5, Y73F8A.26, Y82E9BR.18, zhit-1, ZK1236.1, znf-593, znf-598, znf-622

Identifier: GO:0044877
Synonyms: protein complex binding
Parent terms: is a binding
Child terms with annotated genes: integrin binding (5); collagen binding (3); anaphase-promoting complex binding (2); nucleosome binding (19); G-protein beta/gamma-subunit complex binding (21); AP-2 adaptor complex binding (2); ribonucleoprotein complex binding (46); activin binding (2); actin filament binding (84); oligosaccharyltransferase complex binding (1); proteasome binding (6); dynein complex binding (4); Arp2/3 complex binding (3); P-TEFb complex binding (1); intraciliary transport particle B binding (2); SCF ubiquitin ligase complex binding (1)
